Organism: Homo sapiens
Source: Harmonizome dataset GO Molecular Function Annotations
Set type: molecular function
Association: gene-molecular function associations from curated gene annotations
Measurement: association by literature curation

Genes (15):
FIG4, INPP4A, INPP4B, INPP5B, INPP5E, MTM1, MTMR2, MTMR3, OCRL, PIKFYVE, PTEN, PTPMT1, SACM1L, SYNJ1, SYNJ2

Set: phosphatidylinositol bisphosphate phosphatase activity
Catalysis of the reaction: phosphatidylinositol bisphosphate + H2O = phosphatidylinositol phosphate + phosphate. (Gene Ontology, GO_0034593)
Link: http://amigo.geneontology.org/amigo/term/GO:0034593
